Organism: Nakaseomyces glabratus CBS 138
Source: Gene Ontology annotations
Aspect: cellular component
Evidence codes: IEA electronic annotation

Genes annotated directly: located in, IEA (6):
TOP2, CAGL0C03135g, CAGL0E01551g, CAGL0I01584g, CAGL0L12650g, CAGL0D05258g

GO term: euchromatin
A dispersed and relatively uncompacted form of chromatin that is in a transcription-competent conformation.
Identifier: GO:0000791
Synonyms: transcriptionally active chromatin
Parent terms: is a chromatin
